Organism: Homo sapiens
Source: Harmonizome dataset GO Biological Process Annotations 2025
Set type: biological process
Association: gene-biological process associations from curated gene annotations
Measurement: association by literature curation

Genes (7):
ARL6IP5, BAX, MAPT, PIP5KL1, PMAIP1, PRELID1, RNF122

Gene set: negative regulation of mitochondrial membrane potential
Any process that stops, prevents, or reduces the frequency, rate or extent of establishment or extent of a mitochondrial membrane potential, the electric potential existing across any mitochondrial membrane arising from charges in the membrane itself and from the charges present in the media on either side of the membrane. (Gene Ontology, GO_0010917)
Link: http://amigo.geneontology.org/amigo/term/GO:0010917
